Relations of Homo sapiens GMPR2 in MSigDB transcription factor motif sets, through Pathway Commons

GMPR2 has its expression controlled by ELK1; ETS1; ETS2; ETV7; GABPA; GABPB2; LEF1; MIF; MYB; NR3C1; ZEB1.